amelogenesis imperfecta type 4
Homo sapiens, Rat Genome Database disease ontology annotations

An amelogenesis imperfecta which can has material basis in mutation in the DLX3 gene.

Identifier: DOID:0110053
Synonyms: AI4; AIHHT; Amelogenesis Imperfecta, Hypomaturation-Hypoplastic Type, with Taurodontism; amelogenesis imperfecta type IV; HYPOMATURATION-HYPOPLASTIC AMELOGENESIS IMPERFECTA WITH TAURODONTISM
Parent terms: is a autosomal dominant disease; is a amelogenesis imperfecta
Evidence codes: EXP inferred from experiment; IAGP association of genotype and phenotype

Genes annotated directly (1):
- DLX3 (distal-less homeobox 3): EXP from CTD; IAGP from OMIM; IAGP from ClinVar PMID:17950683; 2 more
